GO term: endothelial to hematopoietic transition
Species: Rattus norvegicus
Database: Gene Ontology annotations
Description: The generation of hematopoietic stem cells from hemogenic endothelial cells by a process that includes tight-junction dissolution and loss of cell polarity followed by delamination from the endothelium.
Identifier: GO:0098508
Parent terms: is a cell morphogenesis; is a delamination
Aspect: biological process
Evidence codes: IEA electronic annotation; ISO sequence orthology

Genes annotated directly (1):
- Spi1 (Spi-1 proto-oncogene): involved in, IEA; ISO
